Organism: Gallus gallus
Source: miRDB v6.0
Method: targets predicted by MirTarget, scored from 50 to 100; a score above 80 is most likely real

Predicted targets, score 80 to 90 (22):
CDR2, TP53INP2, ABR, ST13, PTGFR, TMEM240, RAD51B, COL1A2, TFDP2, ZPBP1, IKBKE, WNK2, SGMS1, CERS5, IQCE, RFLNA, DNAL1, MITD1, NECAB3, DAGLA, FAM135A, SERINC3

Predicted targets, score 90 to 100 (1):
HTR2B

Transcript models since retired from RefSeq, score 80 or more (7):
- XM_015299067
- XM_015284802
- XM_015294874
- XM_015299066
- XM_001233571
- XM_015290822
- XM_015274102

microRNA: gga-miR-12269-5p
